# magnesium ion transmembrane transporter activity (GO:0015095)

Organism: Mus musculus
Source: miEAA, GO Annotations indirect mature

microRNAs (39):
- mmu-miR-743b-3p
- mmu-miR-7b-5p
- mmu-miR-7a-5p
- mmu-miR-9-5p
- mmu-miR-3085-3p
- mmu-miR-3473c
- mmu-miR-136-5p
- mmu-miR-3097-3p
- mmu-miR-743a-3p
- mmu-miR-3110-5p
- mmu-miR-3473d
- mmu-miR-5127
- mmu-miR-362-3p
- mmu-miR-704
- mmu-miR-125a-3p
- mmu-miR-717
- mmu-miR-5125
- mmu-miR-302a-3p
- mmu-miR-5119
- mmu-miR-302b-3p
- mmu-miR-295-3p
- mmu-miR-129-5p
- mmu-miR-3071-5p
- mmu-miR-294-3p
- mmu-miR-302d-3p
- mmu-miR-34b-5p
- mmu-miR-3064-5p
- mmu-miR-1933-3p
- mmu-miR-363-5p
- mmu-miR-329-3p
- mmu-miR-692
- mmu-miR-129-2-3p
- mmu-miR-674-5p
- mmu-miR-291a-3p
- mmu-miR-150-5p
- mmu-miR-877-5p
- mmu-miR-340-5p
- mmu-miR-105
- mmu-miR-129-1-3p
